GOBP_SPERM_MITOCHONDRIAL_SHEATH_ASSEMBLY
Homo sapiens, MSigDB 2026.2.Hs, GO biological process

sperm mitochondrial sheath assembly

Exact source: GO:0120317

Members (8):
CFAP58, KLC3, ARMC12, TBC1D21, VDAC3, CFAP65, GK2, CFAP61
